Organism: Homo sapiens
Source: Harmonizome dataset GAD High Level Gene-Disease Associations
Set type: disease
Association: gene-disease associations curated from genetic association studies
Measurement: genetic association by data aggregation from genome-wide association and other genetic association studies

Genes (1149):
ACE, AGT, NOS3, AGTR1, TGFB1, TNF, IL10, MTHFR, IL6, VDR, NPHS2, APOE, ABCB1, IL1B, HLA-DRB1, IL1RN, IFNG, CYP3A5, VEGFA, SERPINE1, IL4, SLC2A9, CCR5, PDE5A, PON1,
CYP11B2, GSTM1, CARS1, HLA-DQB1, NPHS1, FYB1, CCR2, EDN1, CYBA, ICAM1, WT1, IL2, GSTT1, HLA-B, ITGB3, IL13, CTLA4, F2, GCKR, UMOD, PON2, ADIPOQ, FCGR2A, CYP3A4, BDKRB2,
ADD1, SELE, HLA-A, DCC, FGB, AKR1B1, SOD2, SCGB1A1, NOS2, GSTP1, GNB3, LPL, MAP3K5, BACH1, CA10, CAT, CCL2, CCL5, PPARG, NR3C1, ABCC4, MBL2, TLR4, MIF, SLC12A3,
F5, SLC2A1, SLC22A2, AGER, APOC3, IL4R, ABCG2, PKD1, STAT6, HMOX1, ALAD, FUT9, MMP9, MMP3, CASR, NRG3, MPO, CX3CR1, CRP, PCDH7, FABP2, AGTR2, UCP2, LIPC, GPX1,
SELL, CMA1, ITGA2, MGP, SERPINB7, CD28, HLA-DQA1, TSBP1, IL1A, COMT, DAB2, MBP, SLC7A9, PLA2R1, PKD2, EDNRA, APOB, SMYD3, IGHMBP2, FGF12, CETP, FCGR3B, LEP, CNDP1, TENM4,
NRXN1, SPP1, NQO1, CXCL8, REN, PECAM1, TYRP1, GHRL, UCP1, PCBD1, ADRB2, ZNF202, ENPP1, SLC22A12, ESR1, LTA, HNF1A, ALOX5, HSPA8, BDKRB1, CYP2C9, CLDN14, SELP, ITGA8, IGF2R,
CFH, FCER1G, SLC17A1, PCSK1, LAMB2, SERPINB2, ACTN4, NAT8, NAT2, NOTCH4, CYP2D6, VWF, GLO1, THBD, SOD3, F12, PTGIS, CERS2, PLAT, F10, IGFBP1, KIR2DS2, LDLR, LMNA, NPPA,
HP, LIG4, IMPDH1, HLA-C, GH1, CYP2C19, CYP2J2, APOL1, NOS1, XYLT1, ALDH2, PARP1, TFDP2, LIMK2, MTRR, PTPN1, SLC34A1, PPP1R3A, SLC19A1, NEDD4L, MMP12, GATM, MAP4K3, APOA5, CD36,
PLCE1, TP53, NPY, ANK2, RYR2, SLC10A2, GAD1, SLC22A4, ABCA1, GAP43, PTGS2, BMP2, FN1, MUC20, SLC28A2, TGFBR2, TPMT, F7, IRS1, RET, APEX1, HIF1A, PAX4, UCP3, CCL1,
IL5RA, ATXN2, TRPC6, SOX11, PPARGC1A, PPARD, CD14, CST9L, EGFR, IMPDH2, CDH9, PVT1, ABCC2, RNF17, COL4A3, PIGR, HNF4A, SLC22A11, PRKAG2, LIPG, PEX7, PTPRD, AMBP, PRKCB, FAS,
PTPRN2, SORL1, IL1R1, HNF1B, POU2F2, SLC22A1, MYC, KL, GATA6, CCND1, LAMA3, F3, PKHD1, BLM, ADRB1, ADRB3, TFF1, CYP2C8, FMO3, KIR2DL2, SPRY2, MYH9, PIP5K1B, ARVCF, TNFRSF11B,
MTR, CHST1, CHST3, CHST2, BCL2A1, ITGAM, RAD9A, DLGAP1, PTPN13, PTPN12, CAMKK2, CAMKK1, TDG, MPDU1, ALPL, DDIT3, NPC2, SLC36A2, SRD5A2, SRD5A1, PSMB8, PSMB7, PSMB6, PSMB4, PSMB2,
PSMB1, TAP2, SLC17A4, SLC17A3, PPP3CA, ADRA2B, PLA2G7, FKBP1A, WNT3, AGXT, PCNA, DKK1, ADAM10, PCSK9, PCSK2, SETBP1, SAMSN1, CCNA2, ATP7B, MRPS35P1, ADCY4, ADCY2, XRCC1, XRCC3, XRCC2,
XRCC5, XRCC4, XRCC6, MEIS2, BHMT, LHPP, BCL6, BCL2, HFE, HLA-G, WWOX, GSTZ1, DAOA, NAT1, PDX1, SLK, NOTCH1, ROS1, POMT2, GPC5, NSD2, ALDH3A1, TRIM4, SIPA1, SKIL,
GCGR, DCK, CDH20, ERCC6, CD27, PLCD1, GTF2H1, STARD3NL, FBN1, PGR, FANCE, FANCA, F13B, TYMS, CTSB, CTSG, NFKBIE, VAV3, VAV2, RETN, HNMT, NTN1, NRP1, NRP2, GSTA4,
GSTA5, GSTA1, GSTA2, CHST11, CHST10, CHST13, ROCK2, PLD2, GRIA4, PPIA, RRM1, SULT1E1, SLC4A4, SLC4A1, SLC4A2, ITGB2, AICDA, FGG, MAP3K20, NEIL2, RAD54B, ABCB4, GADD45G, SLCO2B1, MKNK2,
LRP2, LRP1, LRP5, LRP8, PTPN22, PTPN21, TBX2, XBP1, FOXM1, GDAP1, NADSYN1, CDCA2, SPRED2, FDFT1, IGF2, IGF1, SLCO1A2, CYP24A1, ZFP91, PROK1, COL1A2, KDSR, NBN, NFKB1, CALB1,
SCARF2, SCARF1, CERK, NFATC1, NFATC2, NFATC4, CYP26B1, HELQ, FOS, IL18, IL15, MAPK1, CCL11, SERPINA3, ALMS1, P2RY12, ADSS1, HCLS1, PROCR, WDR1, DIAPH3, HSD17B2, HSD17B3, PSKH2, IL36R,
SLC29A1, ERCC1, ERCC2, ERCC3, ERCC4, ERCC5, FASTK, CDH10, HTR1A, FASN, SLC6A13, SPATA1, CTBP1, GARS1, PINK1, F2RL3, SULT2A1, HSPG2, LARGE1, HMGCS2, KRAS, UGT8, JAK3, PHGDH, F11,
SALL2, CYP1A1, CYP1A2, CYP2A7, CYP2A6, HSPA1B, HSPA1A, ELP1, HSPA1L, AHR, ICAM3, CXCR2, MAPKBP1, AQP2, BTNL2, S100A12, GRK4, KLHL5, TNXB, SERPINB13, SYNE2, KCNMA1, DKK3, POF1B, PHKB,
TOMM40, GP6, AP4B1, SYN3, SLC14A2, SLC13A1, SLC13A2, RGS14, VANGL1, PLAU, XPC, B2M, MUS81, CNTF, APC, ADNP, IGFBP3, CYP2R1, CYP8B1, CSF2RB, OLR1, ABCG1, ABCG8, AKR1B10, PRKACB,
SPG7, CAVIN3, FRZB, INSR, GP1BA, APOH, FBXO33, REV3L, NGF, NEK4, NEK2, NEK9, ECE1, CHN2, CAV2, ZHX2, PKLR, NGFR, ACAA1, MTOR, ELN, PRP4K, ROR2, CYP19A1, SULT2B1,
PTPN3, LIG1, LIG3, TAF9, PDCD1, IL12B, IL12A, MGST1, GMDS, PRKG1, PDGFRB, FAM234B, ACSM3, IHH, BAG3, FZD6, FZD7, CYP2B6, PTPA, CSF3R, PTGDS, TBCD, ALOX15B, BMP2K, EPO,
DDX5, DDX1, SLC7A7, SLC7A5, JPH3, TYK2, LST1, TPK1, AP1S2, PNMT, GHR, F13A1, CHRM3, MMP2, MMP1, JUN, ATL1, NPAS3, GPR141, FGF17, VCAM1, KCNJ11, RAD1, CYP20A1, APOL4,
XYLT2, ITPK1, SULT1C2, BCAS3, CD81, CD86, KIRREL1, RFC3, PIK3R1, FER, PDGFB, FHIT, KCNH1, SLC28A1, CHAF1A, IL10RA, FCAR, PTPN5, PSMA7, PSMA4, PSMA5, MSH4, HTR4, CCNH, CCNI,
CYP3A43, ADRA1D, GSTO1, DNAJB9, GRIK2, SLC22A5, TBXAS1, ADAM23, ANXA1, ANXA5, PMS1, PMS2, MST1R, HUNK, CDC20, SHBG, MAP3K21, NTNG1, ANGPTL4, MMP14, TCN2, AHSG, DNAH7, CDYL2, SS18L1,
ZNF407, TXN, TXK, WRN, HMMR, POLG, POLE, POLB, POLL, POLI, POLH, IL17F, EPS15, LPO, KIF1B, DKK2, NEUROD1, MAP4K5, NEFL, PLS1, NELFE, IRX1, APOA1, NPC1L1, TBL3,
DBH, DBP, APCDD1, FCGR3A, ALDH1A1, ALDH1A2, TRAF1, RIOK2, ENG, CYP4B1, FLT4, FLT1, VKORC1, CYP17A1, PPP4R1, ST8SIA4, PITRM1, FGF6, FGF2, SGCZ, DGKH, DGKG, FOLH1, ANK3, ABCC1,
DNAH11, DCLRE1A, PNLDC1, TENM2, ARHGEF28, IL18R1, PRDM1, SLC22A3, RXRA, ABCA4, EFNB2, TNFSF4, RAD52, RAD50, TPP1, SNTG1, MYLK, STK31, STK36, CYP7A1, GYS1, BRPF1, SPN, CYP27B1, NRXN3,
DNAJA1, LGALS2, PTGS1, BMP4, BMP3, BMP1, CHD7, ADH7, ADH4, CYP26A1, HSP90B1, IL2RB, IL6R, GPR101, MGMT, GPANK1, ICOS, WNT8B, CDKN1B, CDKN1A, S100A9, S100A8, SHH, BRCA1, BRCA2,
PDZK1, POLQ, ANKK1, STC1, MAD1L1, CCNE1, MDM2, CPB2, CR1, AOX1, BCHE, SERPINF2, SREBF1, SLC28A3, RPS6KA1, SLCO1B1, PPP2R3A, TGFBR1, CTDP1, TACC3, MKI67, ATF6, ATF3, PLPP2, BUB1B,
PTGER3, STK4, TNFRSF8, GFPT1, ABCG5, HERPUD1, BAAT, TSC22D1, CYP1B1, IRS2, NFKBIL1, CYP4F12, CYP4F11, FGFR4, AVPR2, DCTD, BIRC5, HIBADH, TNFAIP1, ARHGEF10, ARSA, ZNF236, MRE11, TGFB3, VRK3,
VRK2, SNTB1, SIRT1, TNFSF13, TNFSF10, CIITA, CTNNB1, WNK1, EP300, NEU1, MUSK, HLA-DPB1, KMT2C, TNC, GCSH, CHGA, SULT1A1, DPYD, PRX, HSD3B1, EPHX1, EPHX2, APOA2, SLC16A1, CACNA1I,
SLC15A2, SLC15A1, PAX2, DDR1, MTTP, IL17RD, NCOR2, CCN2, OSBPL3, GJB4, CDKN2B, CDKN2D, CCL3, PTAFR, GSTM2, GSTM3, GSTM4, TPST1, MCM5, PPP1R1A, LEPR, SCARB1, TCF7L1, TCF7L2, ERN1,
CASP3, CASP9, PKD1L2, GLYAT, IRAK3, IRAK4, SOX10, SOX15, PDLIM5, PDLIM1, HGF, ELMO1, LSM1, GAN, GAK, PON3, UGT1A8, UGT1A1, CD163, JRKL, MUC1, PPP1R9A, TNFRSF6B, DPAGT1, SCGB3A2,
PPARGC1B, XDH, CYP2E1, SPINK1, CYP2A13, NEK11, ADM, PPARA, ENPEP, PLCG1, IKBKE, EXO1, ALOX12, ADCK2, PASK, ADGRE5, SLC26A8, ESS2, BYSL, MS4A4A, BNIP2, AKAP12, AKAP10, JAG1, USP24,
ADAMTS1, CDH4, CDH7, MYO3A, MERTK, POLA2, SLC5A6, CARD10, SLC6A4, NR1H2, MUTYH, SPOCK3, TRPS1, GCLM, GCLC, MYO7B, SEC23IP, ALK, STK17A, CYP11B1, NPHP3, CDA, NR1H3, ABCC8, ABCC5,
ABCC6, ABCC3, TRAP1, RAD23B, CAMK1, COL4A4, GJA4, MYT1L, CFHR5, PSMA6, PLAUR, PIGN, NTRK1, NTRK2, MLH3, MLH1, PALM2AKAP2, MAP3K6, BAX, ATM, ATR, ERBB2, ERBB4, VPS4B, PPP1R15A,
PPP1R15B, NDUFS2, PTPRR, CPNE4, SULT4A1, E2F2, LIPE, IL12RB2, PPP2R5C, CAPN10, RNASE4, CHORDC1, IL15RA, CDC6, ACHE, PTPRU, PTPRT, PTPRG, PTPRB, PTPRA, PTPRK, PTPRJ, DMPK, LTBP4, CRAT,
MBD6, MBD2, STAR, IRF5, IRF4, BID, TNFRSF17, TNFRSF1B, CHRD, CYP2F1, AP2M1, THPO, CLDN8, NPHP1, NPHP4, CD44, CD40, PAK6, PAK5, CALCR, ARHGAP9, CD79B, NR1I3, NR1I2, SUMO4,
EEF2K, CYP3A7, CXCL12, CXCL16, SGK1, ACP5, MTMR3, MTMR2, TEK, STXBP6, CDK2, CDK4, CDK5, CDK6, CDK7, PRKCH, PRKCQ, SYK, IL5, IL3, DMC1, TLR3, TLR1, ECI2, DGUOK,
TPTE, COL23A1, IAPP, GZMB, IVNS1ABP, ESR2, A2M, C1QTNF7, OPCML, BPHL, SPARCL1, EGF, SLC12A6, CCR1, CDKN2A, GSS, GSR, ATP2B2, SLC10A1, NFATC3, POLD1, ID3, GLI2, OSGEP, BAK1,
UTS2, SASH1, PCK1, POR, PPM1F, CHEK2, CHEK1, CYP2S1, C5, NFKBIA, NUCB2, IGF1R, DDX18, FRK, MSH2, MSH3, MSH6, FASLG, ABCB11, METTL3, ACE2, MYO18B, LTF, LTK, PTK2B,
UGT2A1, CSF1, CSF2, CDC42BPA, TXNRD2, DUSP13B, FBXO25, CST3, KDR, NDN, AIMP2, CBS, LARGE2, SLC22A8, GATA2, CCND3, CCND2, TAF11, TAF15, LAMA2, TAF1C, UGT2B7, BST1, SERPING1, SERPINA1,
CYP39A1, CINP, THBS4, THBS2, THBS1, WNT16, HSPA5, TTR, MYEOV, CYP4F8, CYP4F2, GCK, PROZ, PROC, TNFSF8, CYP51A1, IFNGR1, IFNGR2, UGT1A10, COL3A1, CHUK, LPIN1, SLC2A2, HUS1, FMO2,
FMO1, FMO5, STX1A, DUSP6, DUSP1, KIR2DL3, SIM1, RAD18, CXCL13, PRRC2A, C1GALT1, AK7, SNU13, GPX3, RAG1, TNFRSF11A, MYO5A, STAT4, PDE4D, BMPR1A, ZNF71, GIPC2, CD2AP, CPS1

Set: renal
